Organism: Candida tropicalis MYA-3404
Source: Gene Ontology annotations
Aspect: biological process
Evidence codes: IEA electronic annotation

Genes annotated directly (3):
- CTRG_04402 (uncharacterized protein): acts upstream of or within, IEA
- SDH12 (Sdh12p): acts upstream of or within, IEA
- SDH1 (succinate dehydrogenase flavoprotein subunit): acts upstream of or within, IEA

Further genes annotated to more specific terms (10):
- QCR9 (ubiquinol--cytochrome-c reductase subunit 9)
- CYC1 (cytochrome c)
- SDH4 (Sdh4p)
- QCR7 (ubiquinol--cytochrome-c reductase subunit 7)
- CTRG_05824 (uncharacterized protein)
- COX9 (cytochrome c oxidase subunit VIIa)
- CTRG_04772 (succinate dehydrogenase membrane anchor subunit)
- MCI4 (Mci4p)
- ATP3 (F1F0 ATP synthase subunit gamma)
- CTRG_03003 (metalloendopeptidase)

GO term: electron transport chain
A process in which a series of electron carriers operate together to transfer electrons from donors to any of several different terminal electron acceptors.
Identifier: GO:0022900
Parent terms: is a generation of precursor metabolites and energy
Child terms with annotated genes: respiratory electron transport chain (10)
